# autoimmune disease

Organism: Caenorhabditis elegans
Source: Alliance of Genome Resources disease annotations
Further genes annotated only to more specific terms: 612
Evidence codes: IEA electronic annotation

An immune system disease that is an overactive immune response of the body against substances and tissues normally present in the body resulting from an abnormal functioning of the immune system that results in the production of antibodies or T cell directed against the host tissues.

Associated genes (19):
- alfa-1 (ALS/FTD Associated gene homolog): implicated via orthology, IEA based on C9orf72 (Mmu)
- bcmo-1 (Beta,beta-carotene 9',10'-oxygenase): implicated via orthology, IEA based on RPE65 (Hsa)
- bcmo-2 (Beta,beta-carotene 9',10'-oxygenase): implicated via orthology, IEA based on RPE65 (Hsa)
- ced-3 (Cell death protein 3 subunit p17): marker via orthology, IEA based on CASP8 (Hsa)
- ced-9 (Apoptosis regulator ced-9): implicated via orthology, IEA based on BCL2 (Hsa)
- csp-3 (Non-catalytic caspase homolog csp-3): marker via orthology, IEA based on CASP8 (Hsa)
- F20D6.9 (Histone H2A/H2B/H3 domain-containing protein): implicated via orthology, IEA based on CENPA (Hsa)
- glp-1 (glp-1/Notch intracellular domain): marker via orthology, IEA based on Notch1 (Rno)
- idh-1 (Isocitrate dehydrogenase): implicated via orthology, IEA based on IDH1 (Hsa)
- K03B8.6 (uncharacterized protein): marker via orthology, IEA based on MMP9 (Hsa)
- mlt-7 (Peroxidase mlt-7 light chain): marker via orthology, IEA based on MPO (Hsa)
- parp-1 (Poly): implicated via orthology, IEA based on PARP1 (Hsa)
- plc-3 (1-phosphatidylinositol 4,5-bisphosphate phosphodiesterase gamma plc-3): implicated via orthology, IEA based on PLCG1 (Hsa)
- ptpn-22 (Protein-tyrosine-phosphatase): implicated via orthology, IEA based on PTPN22 (Hsa)
- skpo-1 (Peroxidase skpo-1): marker via orthology, IEA based on MPO (Hsa)
- skpo-2 (peroxidase): marker via orthology, IEA based on MPO (Hsa)
- wwp-1 (E3 ubiquitin-protein ligase wwp-1): implicated via orthology, IEA based on ITCH (Hsa)
- zmp-5 (Peptidase metallopeptidase domain-containing protein): marker via orthology, IEA based on Mmp1 (Rno); IEA based on MMP2 (Hsa)
- zmp-6 (Peptidase metallopeptidase domain-containing protein): marker via orthology, IEA based on Mmp1 (Rno)

Identifier: DOID:417
Synonyms: autoimmune diseases; autoimmune hypersensitivity disease; hypersensitivity reaction type II disease
Parent terms: is a immune system disease
Child terms with annotated genes: autoimmune disease of endocrine system (187); autoimmune disease of exocrine system (19); autoimmune disease of gastrointestinal tract (146); autoimmune disease of musculoskeletal system (349); autoimmune disease of urogenital tract (22); autoimmune disease of blood (10); autoimmune disease of cardiovascular system (64); immunodeficiency 85 (1); infantile onset multisystem autoimmune disease (8); X-linked immunodeficiency with magnesium defect, Epstein-Barr virus infection, and neoplasia (1); VEXAS syndrome (1); autoimmune interstitial lung, joint, and kidney disease (1); immune dysregulation-polyendocrinopathy-enteropathy-X-linked syndrome (1); membranous glomerulonephritis (35); Addison's disease (2); IgA glomerulonephritis (20); autoimmune disease of the nervous system (138); autoimmune lymphoproliferative syndrome (4); Anti-Neutrophil Cytoplasmic Antibody-Associated Vasculitis (8)
